# histone H3K27 methyltransferase activity (GO:0046976)

Organism: Mus musculus
Source: miEAA, GO Annotations indirect mature

microRNAs (44):
- mmu-miR-188-5p
- mmu-miR-582-5p
- mmu-miR-342-3p
- mmu-miR-211-5p
- mmu-miR-410-3p
- mmu-miR-362-3p
- mmu-miR-340-5p
- mmu-miR-466k
- mmu-miR-17-5p
- mmu-miR-204-5p
- mmu-miR-297a-5p
- mmu-miR-377-3p
- mmu-miR-344e-3p
- mmu-miR-301b-3p
- mmu-miR-19b-3p
- mmu-miR-466d-5p
- mmu-miR-3087-3p
- mmu-miR-1187
- mmu-miR-5116
- mmu-miR-329-3p
- mmu-miR-344d-3p
- mmu-miR-466i-5p
- mmu-miR-297c-5p
- mmu-miR-1198-5p
- mmu-miR-26a-5p
- mmu-miR-201-5p
- mmu-miR-541-5p
- mmu-miR-511-3p
- mmu-miR-466i-3p
- mmu-miR-92a-3p
- mmu-miR-466e-5p
- mmu-miR-3098-5p
- mmu-miR-155-5p
- mmu-miR-324-3p
- mmu-miR-214-3p
- mmu-miR-5101
- mmu-miR-136-5p
- mmu-miR-30e-5p
- mmu-miR-466a-5p
- mmu-miR-137-3p
- mmu-miR-466p-5p
- mmu-miR-466l-5p
- mmu-miR-5099
- mmu-miR-297b-5p
